BBIP1
Homo sapiens, Harmonizome dataset Pathway Commons Protein-Protein Interactions

BBSome interacting protein 1. This gene encodes one of eight proteins that form the BBSome complex and is essential for its assembly. The BBSome complex is involved in trafficking signal receptors to and from the cilia. Mutations in this gene result in Bardet-Biedl syndrome 18. Alternative splicing results in multiple transcript variants. [provided by RefSeq, Oct 2014] (NCBI Entrez Gene Database, 92482)

Link: http://www.ncbi.nlm.nih.gov/gene/92482
Set type: interacting protein
Association: protein-protein associations from low-throughput or high-throughput protein-protein interaction data
Measurement: association by data aggregation

Genes (6):
PCM1, BBS2, BBS1, BBS7, BBS4, ARL6
